Organism: Mus musculus
Source: miEAA, GO Annotations indirect mature

microRNAs (220):
mmu-miR-466b-3p, mmu-miR-297b-5p, mmu-miR-466p-3p, mmu-miR-669a-3-3p, mmu-miR-208a-5p, mmu-miR-1264-3p, mmu-miR-298-5p, mmu-miR-1839-3p, mmu-miR-363-5p, mmu-miR-339-5p, mmu-miR-344f-3p, mmu-miR-1907, mmu-miR-3085-3p, mmu-miR-1197-3p, mmu-miR-301b-3p, mmu-miR-709, mmu-miR-1951, mmu-miR-181d-5p, mmu-miR-463-5p, mmu-miR-466l-3p, mmu-miR-5125, mmu-miR-590-3p, mmu-miR-3087-3p, mmu-miR-136-5p, mmu-miR-466j,
mmu-miR-466m-5p, mmu-miR-466p-5p, mmu-miR-181b-5p, mmu-miR-149-5p, mmu-miR-377-3p, mmu-miR-344e-3p, mmu-miR-374c-5p, mmu-miR-759, mmu-miR-466n-5p, mmu-miR-466e-5p, mmu-miR-195a-5p, mmu-let-7b-5p, mmu-miR-466f-3p, mmu-miR-3082-5p, mmu-miR-674-5p, mmu-miR-466i-3p, mmu-miR-3473a, mmu-miR-760-5p, mmu-miR-297c-3p, mmu-miR-450b-3p, mmu-miR-665-3p, mmu-miR-466l-5p, mmu-miR-1896, mmu-miR-466d-5p, mmu-miR-17-5p,
mmu-miR-466q, mmu-miR-3064-5p, mmu-miR-671-5p, mmu-miR-3077-3p, mmu-miR-1943-5p, mmu-miR-1251-5p, mmu-miR-511-3p, mmu-miR-804, mmu-miR-883a-5p, mmu-miR-1187, mmu-miR-875-5p, mmu-miR-693-3p, mmu-miR-758-3p, mmu-miR-1188-5p, mmu-miR-7013-3p, mmu-miR-5133, mmu-miR-1981-5p, mmu-miR-185-5p, mmu-miR-3089-5p, mmu-miR-684, mmu-miR-1199-5p, mmu-miR-125b-5p, mmu-miR-144-3p, mmu-miR-467e-3p, mmu-miR-466i-5p,
mmu-miR-690, mmu-miR-669o-3p, mmu-miR-345-3p, mmu-miR-138-5p, mmu-miR-429-3p, mmu-miR-1192, mmu-miR-882, mmu-miR-344d-3p, mmu-miR-692, mmu-miR-1195, mmu-miR-320-3p, mmu-miR-129-5p, mmu-miR-668-3p, mmu-miR-344b-3p, mmu-miR-1952, mmu-miR-3102-3p, mmu-miR-467d-3p, mmu-miR-1971, mmu-miR-362-3p, mmu-miR-568, mmu-miR-200a-3p, mmu-miR-1933-3p, mmu-miR-3473d, mmu-miR-9-5p, mmu-miR-7b-5p,
mmu-miR-5130, mmu-miR-1964-5p, mmu-miR-30e-5p, mmu-miR-410-3p, mmu-miR-1912-3p, mmu-miR-10a-5p, mmu-miR-1902, mmu-miR-223-3p, mmu-miR-5135, mmu-miR-297b-3p, mmu-miR-466m-3p, mmu-miR-1a-3p, mmu-miR-467b-3p, mmu-miR-124-3p, mmu-miR-669c-3p, mmu-miR-190a-5p, mmu-miR-5107-5p, mmu-miR-7217-5p, mmu-miR-5101, mmu-miR-1906, mmu-miR-3103-3p, mmu-miR-384-3p, mmu-miR-466a-3p, mmu-miR-669f-3p, mmu-miR-673-3p,
mmu-miR-19b-3p, mmu-miR-467g, mmu-miR-483-5p, mmu-miR-1198-5p, mmu-miR-34b-3p, mmu-miR-1927, mmu-miR-706, mmu-miR-125b-2-3p, mmu-miR-3470a, mmu-miR-322-5p, mmu-miR-205-5p, mmu-miR-31-5p, mmu-miR-129-1-3p, mmu-miR-467f, mmu-miR-541-5p, mmu-miR-425-5p, mmu-miR-466h-5p, mmu-miR-466c-3p, mmu-miR-764-3p, mmu-miR-139-5p, mmu-miR-675-3p, mmu-miR-22-3p, mmu-miR-466e-3p, mmu-miR-3963, mmu-miR-493-3p,
mmu-miR-484, mmu-miR-3100-5p, mmu-miR-15b-5p, mmu-miR-669e-3p, mmu-miR-34b-5p, mmu-miR-679-5p, mmu-miR-181c-5p, mmu-miR-677-5p, mmu-miR-467c-3p, mmu-miR-666-3p, mmu-miR-15a-5p, mmu-miR-200c-3p, mmu-miR-342-3p, mmu-miR-3095-3p, mmu-miR-16-5p, mmu-miR-23a-3p, mmu-miR-495-3p, mmu-miR-24-3p, mmu-miR-30c-5p, mmu-miR-26a-5p, mmu-miR-466f-5p, mmu-miR-30a-5p, mmu-miR-5098, mmu-miR-3110-5p, mmu-miR-329-3p,
mmu-miR-876-5p, mmu-miR-509-5p, mmu-miR-200b-3p, mmu-miR-1843a-5p, mmu-miR-3473c, mmu-miR-141-3p, mmu-miR-192-5p, mmu-miR-1955-3p, mmu-miR-361-5p, mmu-miR-497a-5p, mmu-miR-452-5p, mmu-miR-433-3p, mmu-miR-669a-3p, mmu-miR-466k, mmu-miR-669m-5p, mmu-miR-297a-5p, mmu-miR-129-2-3p, mmu-miR-186-5p, mmu-miR-1298-5p, mmu-miR-199a-5p, mmu-miR-546, mmu-miR-741-3p, mmu-miR-362-5p, mmu-miR-3106-5p, mmu-miR-667-3p,
mmu-miR-762, mmu-miR-10b-5p, mmu-miR-383-5p, mmu-miR-466o-3p, mmu-miR-143-3p, mmu-miR-501-5p, mmu-miR-340-5p, mmu-miR-181a-5p, mmu-miR-297c-5p, mmu-miR-3474, mmu-miR-324-3p, mmu-miR-3470b, mmu-miR-466a-5p, mmu-miR-466n-3p, mmu-miR-3572-3p, mmu-miR-215-5p, mmu-miR-466d-3p, mmu-miR-29a-3p, mmu-miR-3088-3p, mmu-miR-224-5p

microRNA set: actin filament binding (GO:0051015)
